# Jumping

Organism: Homo sapiens
Source: Human Phenotype Ontology gene annotations

An excessive frequency of jumping in place.

Genes with this phenotype in their diseases (1):
- KLHL20 (kelch like family member 20): neurodevelopmental disorder with early-onset seizures, facial dysmorphism, and behavioral abnormalities (OMIM:621390, 1/1)

Identifier: HP:5200134
Synonyms: Bouncing; Hopping; Pogo-ing
Parent terms: is a Stereotypic whole-body movements; is a Vestibular sensory seeking
